Organism: Candida albicans SC5314
Source: Candida Genome Database phenotype annotations

Genes whose perturbation gives this phenotype (1):
- CAS5 (Cas5p): null, homozygous diploid, classical genetics PMID:34491522

Phenotype: chemical compound accumulation: increased (lanosterol)
Parent terms: is a chemical compound accumulation: increased
